Organism: Candida dubliniensis CD36
Source: Gene Ontology annotations
Aspect: molecular function
Evidence codes: IEA electronic annotation

Genes annotated directly (2):
- PTP2: enables, IEA
- PTP3: enables, IEA

GO term: MAP kinase tyrosine phosphatase activity
Catalysis of the reaction: MAP kinase tyrosine phosphate + H2O = MAP kinase tyrosine + phosphate.
Identifier: GO:0033550
Synonyms: tyrosine-specific MAP kinase phosphatase activity
Parent terms: is a protein tyrosine phosphatase activity; is a MAP kinase phosphatase activity
